ZNF264 (zinc finger protein 264)
Homo sapiens, ChEA3 tissue library, heart

Content: genes co-expressed with the factor in samples of this tissue

Co-expressed genes (300):
FBXL20, PEX26, XPNPEP3, CCDC66, ACOX1, ZNF8, AHI1, SLC1A6, RSBN1L, LRCH3, UNC80, IRAK1BP1, HCAR1, ELMOD3, AP4S1, ZNF200, ZNF808, LA16C-431H6.6, GCC2, RP11-551L14.4, GATAD1, ZCCHC8, POU2AF1, RP11-10O17.1, SCLY,
CARF, ZNF555, MLKL, SEH1L, PSMG4, PSPN, TRIM73, CDC20B, STMND1, WDR73, MYO5C, GPR63, TTL, RPE, AC004813.1, TNFAIP8, CEACAM22P, ZNF626, ACTR3C, PALB2, ZSCAN2, ATAD3C, RP11-570L14.1, FAM131A, ZNF767P,
RIMKLA, IFT56, MARVELD3, FUT6, ZNHIT3, RP11-849H4.2, SPDYE3, OR51E2, PDZD9, WBP2NL, PRAM1, UNKL, SIRPB1, NDST4, PTH2R, ZNF157, ARL5C, WTAPP1, STK32A, ARHGAP42P5, RP13-644M16.4, ATP6V0CP1, RP11-339A11.1, PSG11, USP17L6P,
RP4-675G8.3, CTB-23I7.3, FHIP1A, RP11-546B8.3, MAGEA11, PHOX2B, ZNF679, MSNP1, OR10J8P, RP11-618I10.4, NPM1P24, RP11-561N12.6, SFTPB, LRRC69, RP11-10G12.2, PARP8, RUNDC3A, NGLY1, RP11-80H5.5, IFT22, ZNF468, RP11-480I12.9, C10orf67, ANKRD42, NPHS2,
SDSL, NOL11, HENMT1, LILRA2, TMEM52B, MTND1P10, ALKBH2, MISO1, BRME1, RPAIN, CDAN1, OGFR, GPR65, AFG2A, NARF, CERS5, COX11, FRS3, MTAP, SLC39A4, SLC4A1, AC069368.3, PSMA6, ETNK2, GAREM1,
DEMA1, DDX23, ZBTB7B, MTG2, BMERB1, MOSPD2, TMEM41B, NANS, MKNK1, CAMK1, ATPAF2, KAT14, SLC25A23, ZNF813, PIK3CD, GIMAP1, GNAI3, RNASET2, PCNX4, ZNF506, CHMP1B, GNE, NLK, AVL9, CSF3R,
IPO11, SNX11, NKAP, ARHGAP28, DTX4, OSBPL10, TROAP, LPAL2, ZNF471, ARHGAP22, TVP23C, SPRYD4, SHPRH, SEMA6B, HUS1, MRTO4, H2BC26, TSLIG1, VPS35L, COQ5, SNCA, ADPGK, RAB32, PSEN1, PPP1R26P4,
ZBED5, POMT2, FKBP11, DHX36, C19orf12, DPPA4, ITGB2, NCOA1, CCNB3P1, PDS5A, LSM7, RBM5, PM20D2, EHBP1L1, ZNF121, RALGAPA1, TLNRD1, ARHGEF6, MX1, RASGRP3, VPS13B, CDC5L, EPB41L5, TRIM33, IER5,
NFE2L2, CBL, ELK4, BLOC1S6, HLA-F, SPN, NUP107, FLYWCH1, RBM8A, LGALS8, IFT80, CCDC12, INTU, TESC, RBBP6, FER, FIBP, TP53INP1, UBE2J2, VGLL4, ANKLE2, NOPCHAP1, SMIM7, MEGF9, RANBP9,
PPM1B, ABCE1, ANK3, EFR3A, ME2, KIAA0930, PI4KB, NEDD4, FOXO3, KIFC3, IRAG1, RPS6KB2, PCNX1, WDR90, HCFC1, STARD10, ZNFX1, EIF2B3, TEN1, MLLT6, ELOC, VAPB, TANGO2, CYB561A3, UBE2Q1,
MVD, PRMT2IP, ORAI2, FHIP2B, FRYL, EVI5, TMEM123, NXN, PUM1, RB1CC1, HP1BP3, TMEM170A, STIP1, COTL1, MAPK1IP1L, GTF2IRD2, PPARA, ASPA, ZNF292, DDX6, TMEM147, PRKCB, AK2, RACK1, ATP6V1A,
ADGRD1, NFAT5, GOLGA3, RPL21, ATXN3, MKRN1, NCOA3, DNTTIP2, NSMF, POLR2A, TMEM209, PHF20L1, ATOSB, DCAF11, HBB, EMP2, HDDC3, CCNB1IP1, VPS26C, GRWD1, PGM5P2, TOR1AIP1, PTCH1, SPOP, TMEM59
